# phosphoacetylglucosamine mutase activity

Organism: Aspergillus nidulans FGSC A4
Source: Gene Ontology annotations
Aspect: molecular function
Evidence codes: IBA biological aspect of ancestor; IEA electronic annotation

Catalysis of the reaction: N-acetyl-alpha-D-glucosamine 1-phosphate = N-acetyl-D-glucosamine 6-phosphate.

Genes annotated directly (1):
- agm1 (phosphoacetylglucosamine mutase PCM1): enables, IBA; IEA

Identifier: GO:0004610
Parent terms: is a intramolecular phosphotransferase activity
